Organism: Rattus norvegicus
Source: Gene Ontology annotations
Aspect: molecular function
Evidence codes: IBA biological aspect of ancestor; IEA electronic annotation; ISO sequence orthology

Genes annotated directly (3):
- Bpnt2 (3'(2'), 5'-bisphosphate nucleotidase 2): enables, IBA; ISO
- Nt5c: enables, ISO
- Nt5m: enables, IEA; ISO

GO term: 3'-nucleotidase activity
Catalysis of the reaction: a 3'-ribonucleotide + H2O = a ribonucleoside + phosphate.
Identifier: GO:0008254
Synonyms: 3' nucleotidase activity
Parent terms: is a nucleotidase activity
